Organism: Caenorhabditis elegans
Source: Gene Ontology annotations
Aspect: biological process
Evidence codes: IBA biological aspect of ancestor; IMP mutant phenotype

Genes annotated directly (2):
- Y44A6D.5 (Branched-chain-amino-acid aminotransferase): involved in, IBA
- bcat-1 (Branched-chain-amino-acid aminotransferase, cytosolic): involved in, IMP PMID:26620638; IBA

GO term: L-isoleucine catabolic process
The chemical reactions and pathways resulting in the breakdown of L-isoleucine.
Identifier: GO:0006550
Synonyms: isoleucine breakdown; isoleucine catabolism; isoleucine degradation
Parent terms: is a branched-chain amino acid catabolic process; is a proteinogenic amino acid catabolic process
